Organism: Homo sapiens
Source: Enrichr library lncHUB lncRNA Co-Expression
Set type: genes whose expression correlates most with the named gene across public RNA-seq samples
Resource: https://amp.pharm.mssm.edu/lnchub/

Genes (100):
METTL6, WDR31, TRAM1L1, ZBED8L, KBTBD4, RNF41, CGRRF1, HDHD2, TATDN3, USP30, TRMT10A, LCMT2, MAPDA, ZNF287, DIS3L, FOXA1, DNAJC14, SLC39A9, PRKAG1, KLHL12, RAB5B, SEC22C, COG2, APH1B, ZNF501,
CFAP418, B3GALT9, TMEM25, CIPC, KAT14, ZNF658, TMBIM6, IFT70A, DHFR2, ZNF425, ZSCAN32, ZNF2, TTC8, DCTN4, CCDC121, HEMK2, MOAP1, FDXACB1, ZNF627, THAP9, THUMPD3, WDR5B, HACD3, GIN1, ETFBKMT,
RAB39B, DDB1, DCLRE1A, ATXN10, RBM18, SENP8, EARS2, RABEP1, SRPK2, FMC1-LUC7L2, SKP1, EXD2, THAP5, TIGD6, MTNAP1, KIFBP, SPIN3, ARL14EP, ZNF181, MRPS14, ZC3H10, RNF20, GDPD1, PAIP2, ZKSCAN2,
OSGEPL1, YIPF6, ASB8, ZNF664, RRN3, PEX7, ZNF396, KCTD6, ARF3, PEX12, ZNF174, PEX19, COQ7, ZNF24, OCIAD1, ACTR6, BTRC, KBTBD7, RUNDC1, BCDIN3D, ERCC4, ZNF420, TCEANC, SLC30A9, INTS12

Gene set: BCDIN3D-AS1
